Transcription factor: CEBPD (CCAAT enhancer binding protein delta)
Species: Homo sapiens
Database: ChEA3 tissue library, all tissues
Content: genes co-expressed with the factor in samples of this tissue

Co-expressed genes (300):
CEBPB, BCL3, SBNO2, FOSL2, TNFRSF1A, EFHD2, TYMP, OSCAR, THEMIS2, SPI1, LILRB3, SECTM1, CTDSP1, FCGRT, RNASET2, AP5B1, HCK, CYBA, ARAP1, MGAT1, OGFR, LITAF, LILRB2, SOCS3, TNFAIP2,
LRP10, UNC93B1, VSIR, TNFRSF1B, KCNQ1, NADK, GRN, TCIRG1, METRNL, GNAI2, PILRA, PIM3, TLR2, ARRB2, MAPKAPK2, USF2, BCL6, ELL, TOM1, PFKFB3, NINJ1, NFAM1, VASP, APOBR, TYROBP,
GAA, STX11, MAN2B1, CFP, PRKCD, ITPKC, C1RL, RNF19B, PARP10, HELZ2, MYO9B, EHBP1L1, LRRC25, SIGLEC1, NOD2, ANXA11, EML3, SIGLEC9, NUCB1, MYO1F, ITGAX, ARSA, RXRA, ZC3H12A, WAS,
C5AR1, TGFB1, ARHGAP27, TNFSF13, NCF2, TNIP1, EHD1, HRH2, TMEM127, FMNL1, NCF1B, PLCB2, IL17RA, GADD45B, PHC2, ABTB1, CD14, FGR, ICAM1, MVP, STXBP2, C1QC, LILRA6, ZYX, SLC15A3,
LRG1, SIRPA, CFD, RHOG, CHST15, STAT6, ACSL1, NCF1, RARA, MMP23B, GMIP, ADAM8, PLEKHO2, TRIM25, IER5L, TBC1D2B, NBEAL2, PLBD1, AOAH, KLF9, PLEKHM2, RIN3, STAT3, DHX58, CD4,
NCF1C, FPR1, PPP1R18, TLR8, SPSB1, HK3, ARHGEF11, ATG16L2, SLC11A1, ALOX5, STK40, TSPO, JUNB, CYTH4, GRINA, HLA-E, IER2, ADGRE5, ITM2B, EMILIN2, GNB2, DENND3, MCL1, ZBTB7A, MAP3K3,
RELB, IL10RA, HLA-B, HLA-A, RHBDF2, SIRPB2, IL6R, MAP2K3, RASGRP4, SLC12A9, PIK3R5, ZFP36, SMAP2, GPSM3, MMP25, SIGLEC14, KLF4, PNRC1, LGALS9, SIGLEC5, TICAM1, TRIM8, IL4R, SIRPB1, IRF1,
C1R, SLC43A2, ADM, ANKRD13D, ZDHHC18, CEACAM3, SHKBP1, MPEG1, TNFRSF14, NCF4, R3HDM4, TLN1, EPAS1, GRK2, CTSS, PSAP, ADGRE2, TLR4, SLC46A2, ARHGAP4, TFE3, CTSZ, SIPA1, RGS19, CHMP4B,
AD000091.3, IL27, CD302, TREM1, ZNF710, CSRNP1, CD68, KDM6B, ELF4, MSRB1, CD300LB, C1QA, CXCL16, SQOR, IFNGR2, P2RY13, STAB1, PML, PPP1R12C, CSF2RB, LRP1, AC018755.18, MOB3C, SUN2, DOK3,
DYSF, LILRA1, CSF3R, MGRN1, IL1RN, CASP5, MAP3K11, GBP2, LILRA5, FRAT1, ADGRG3, RP11-29O6.2, C19orf38, AQP9, CD163, RASD1, FCN1, CXCR1, RIPK1, TNFRSF10C, LIMK2, FAM157A, IL13RA1, LILRB5, WDR81,
ZNF865, GLT1D1, HCLS1, OSBPL5, JDP2, TBXAS1, LAMP1, IFITM2, GRAMD1A, ARHGEF2, YPEL3, MMP19, DPEP2, S100A9, HLA-C, CSF1R, ARL8A, GSN, LILRA2, SDF4, STX5, LILRB4, WDTC1, FFAR3, TNFSF12,
NFKB2, LSP1, ITGAM, SHFL, RPS6KA1, MAP3K6, SH3BP1, TFEB, C1QB, TAP1, H6PD, ABCD1, SLC25A6P2, PTAFR, BATF2, FCGR2C, KIAA0040, TRIP10, SSH3, IER3, EVA1B, FKBP8, IL1R2, LRCH4, LYN
